Organism: Mus musculus
Source: MSigDB 2026.2.Mm, GO molecular function

Members (631):
1810009J06Rik, 4930486L24Rik, Ace, Ace2, Ace3, Acr, Actmap, Adam10, Adam11, Adam12, Adam15, Adam17, Adam18, Adam19, Adam1a, Adam1b, Adam2, Adam20, Adam21, Adam22, Adam23, Adam24, Adam25, Adam26a, Adam26b,
Adam28, Adam29, Adam3, Adam30, Adam32, Adam33, Adam34, Adam34l, Adam39, Adam4, Adam5, Adam6a, Adam6b, Adam7, Adam8, Adam9, Adamdec1, Adamts1, Adamts10, Adamts12, Adamts13, Adamts14, Adamts15, Adamts16, Adamts17,
Adamts18, Adamts19, Adamts2, Adamts20, Adamts3, Adamts4, Adamts5, Adamts6, Adamts7, Adamts8, Adamts9, Adgb, Aebp1, Afg3l1, Afg3l2, Agbl1, Agbl2, Agbl3, Agbl4, Agbl5, Agtpbp1, Amz1, Amz2, Anpep, Aopep,
Apeh, Aph1a, Asprv1, Asrgl1, Astl, Atg4a, Atg4b, Atg4c, Atg4d, Atp23, Atxn3, Bace1, Bace2, Bap1, BC051665, Blmh, Bmp1, Brcc3, Brcc3dc, C1ra, C1rb, C1rl, C1s1, C1s2, C2,
Capn1, Capn10, Capn11, Capn12, Capn13, Capn15, Capn2, Capn3, Capn5, Capn7, Capn8, Capn9, Capns1, Capns2, Casp1, Casp12, Casp14, Casp2, Casp3, Casp4, Casp6, Casp7, Casp8, Casp9, Cd46,
Cela1, Cela2a, Cela3a, Cela3b, Cep63, Cfap44, Cfb, Cfd, Cfi, Cflar, Cirop, Clec4a3, Clpp, Clpx, Cma1, Cma2, Cndp1, Cndp2, Cntnap5a, Cops5, Cops6, Corin, Cpa1, Cpa2, Cpa3,
Cpa4, Cpa5, Cpa6, Cpb1, Cpb2, Cpd, Cpe, Cpm, Cpn1, Cpne1, Cpq, Cps1, Cpvl, Cpz, Cstl1, Ctrb1, Ctrc, Ctrl, Cts3, Cts6, Cts7, Cts8, Ctsa, Ctsb, Ctsc,
Ctsd, Ctse, Ctsf, Ctsg, Ctsh, Ctsj, Ctsk, Ctsl, Ctsll3, Ctsm, Ctso, Ctsq, Ctsr, Ctss, Ctsw, Ctsz, Cyld, Cym, Dag1, Ddi1, Ddi2, Desi1, Desi2, Dhh, Dnpep,
Dpep1, Dpep2, Dpep3, Dpp10, Dpp3, Dpp4, Dpp6, Dpp7, Dpp8, Dpp9, Ece1, Ece2, Ecel1, Eef1ece2, Eif3f, Eif3h, Elane, Endou, Enpep, Erap1, Ermp1, Espl1, F10, F11, F12,
F2, F3, F7, F9, Fam111a, Fap, Folh1, Furin, Ggh, Ggt1, Ggt5, Ggt6, Ggt7, Gm2663, Gm4787, Gpaa1, Gzma, Gzmb, Gzmc, Gzmd, Gzme, Gzmf, Gzmg, Gzmk, Gzmm,
Gzmn, H13, Habp2, Hgfac, Hint1, Hp, Hpn, Htra1, Htra2, Htra3, Htra4, Ide, Ihh, Immp1l, Immp2l, Jmjd7, Josd1, Josd2, Kdm8, Kel, Klk1, Klk10, Klk11, Klk12, Klk13,
Klk14, Klk15, Klk1b1, Klk1b11, Klk1b16, Klk1b21, Klk1b22, Klk1b24, Klk1b26, Klk1b27, Klk1b3, Klk1b4, Klk1b5, Klk1b8, Klk1b9, Klk4, Klk5, Klk6, Klk7, Klk8, Klk9, Klkb1, Lactb, Lap3, Lgmn,
Lmln, Lnpep, Lonp1, Lonp2, Lta4h, Ltf, Lvrn, Malt1, Masp1, Masp2, Matcap1, Mbtps1, Mbtps2, Mcpt1, Mcpt2, Mcpt4, Mcpt8, Mcpt9, Mep1a, Mep1b, Metap1, Metap1d, Metap2, Mindy1, Mindy2,
Mindy3, Mindy4, Mipep, Mme, Mmel1, Mmp10, Mmp11, Mmp12, Mmp13, Mmp14, Mmp15, Mmp16, Mmp17, Mmp19, Mmp1b, Mmp2, Mmp20, Mmp21, Mmp23, Mmp24, Mmp25, Mmp27, Mmp28, Mmp3, Mmp7,
Mmp8, Mmp9, Mpnd, Mysm1, Naalad2, Naaladl1, Napsa, Ncstn, Ndel1, Nln, Nlrp1a, Nlrp1b, Npepl1, Npepps, Nrdc, Nrip2, Nrip3, Nudt16, Oma1, Otub1, Otub2, Otud1, Otud3, Otud4, Otud5,
Otud6a, Otud6b, Otud7a, Otud7b, Otulin, Ovch2, Pappa, Pappa2, Park7, Parl, Pcsk1, Pcsk2, Pcsk4, Pcsk5, Pcsk6, Pcsk7, Pcsk9, Pdia3, Pepd, Pga5, Pgc, Pgpep1, Phex, Pidd1, Pigk,
Pigu, Pik3ip1, Pip, Pitrm1, Plat, Plau, Plbd1, Plg, Pm20d2, Pmpca, Pmpcb, Prcp, Prep, Prepl, Proc, Proz, Prpf8, Prrg1, Prrg2, Prrg3, Prrg4, Prss12, Prss16, Prss1l, Prss2,
Prss21, Prss22, Prss23, Prss27, Prss28, Prss29, Prss3, Prss30, Prss32, Prss33, Prss34, Prss35, Prss36, Prss38, Prss39, Prss3b, Prss3l, Prss40, Prss41, Prss42, Prss43, Prss44, Prss45, Prss46, Prss47,
Prss48, Prss50, Prss51, Prss52, Prss53, Prss54, Prss55, Prss56, Prss57, Prss58, Prss59, Prss8, Prtn3, Psen1, Psen2, Psmb10, Psmb11, Psmb3, Psmb5, Psmb6, Psmb7, Psmb8, Psmb9, Psmd14, Psmd7,
Rbp3, Rce1, Reln, Ren1, Rhbdd1, Rhbdd2, Rhbdd3, Rhbdl1, Rhbdl2, Rhbdl3, Rnpep, Rnpepl1, Scpep1, Scrn1, Scrn2, Scrn3, Sec11a, Sec11c, Semp2l1, Semp2l2a, Semp2l2b, Senp1, Senp2, Senp3, Senp5,
Senp6, Senp7, Senp8, Sfrp1, Shh, Spg7, Sppl2a, Sppl2b, Sppl2c, Sppl3, Sprtn, St14, Stambp, Stambpl1, Sva, Sval2, Tank, Tasp1, Thop1, Tinag, Tinagl1, Tll1, Tll2, Tmem59, Tmprss11a,
Tmprss11b, Tmprss11c, Tmprss11d, Tmprss11e, Tmprss11f, Tmprss11g, Tmprss12, Tmprss13, Tmprss15, Tmprss2, Tmprss3, Tmprss4, Tmprss5, Tmprss6, Tmprss7, Tmprss9, Tnfaip3, Tpp1, Tpp2, Tpsab1, Tpsb2, Tpsg1, Trabd2b, Trhde, Try10,
Try4, Try5, Tysnd1, Ubac2, Uchl1, Uchl3, Uchl4, Uchl5, Ufsp1, Ufsp2, Unc5cl, Uqcrc2, Usp1, Usp10, Usp11, Usp12, Usp13, Usp14, Usp15, Usp16, Usp17la, Usp17lb, Usp17lc, Usp17ld, Usp17le,
Usp18, Usp19, Usp2, Usp20, Usp21, Usp22, Usp24, Usp25, Usp26, Usp27x, Usp28, Usp29, Usp3, Usp30, Usp31, Usp32, Usp33, Usp34, Usp35, Usp36, Usp37, Usp38, Usp39, Usp4, Usp40,
Usp42, Usp43, Usp44, Usp45, Usp46, Usp47, Usp48, Usp49, Usp5, Usp50, Usp51, Usp53, Usp54, Usp7, Usp8, Usp9x, Usp9y, Uspl1, Vash1, Vash2, Vcpip1, Xpnpep1, Xpnpep2, Xpnpep3, Ybey,
Yme1l1, Yod1, Zc3h12a, Zmpste24, Zranb1, Zup1

Set: GOMF_PEPTIDASE_ACTIVITY
peptidase activity
Exact source: GO:0008233
